Set: hsa-miR-3927
Species: Homo sapiens
Database: Harmonizome dataset TargetScan Predicted Nonconserved microRNA Targets
Link: http://www.targetscan.org/cgi-bin/targetscan/vert_70/targetscan.cgi?mirg=hsa-miR-3927
Set type: microRNA
Association: target gene-microRNA associations predicted using nonconserved miRNA seed sequences
Measurement: association by computational motif search

Genes (263):
TLN1, ZDHHC15, CDC7, RPP25L, CYP2U1, ZNF569, ECRG4, CCDC126, PHTF2, CRISP1, MED10, IL10RB, GOLGA5, APOL6, SRD5A1, SUV39H2, MAP3K7CL, MTERF1, ATP11C, RBMX, ZNF23, DEPDC1, FHL5, SEPTIN2, SPIN1,
TIMM23, TPST2, PLBD2, KIAA1671, HDAC9, DDX18, TMEM196, OR51E2, TDRD6, SERPINB8, PRRG1, LMO7, GAREM2, SHOC2, LRRC49, TLL2, SYN2, XRCC5, NSD1, EMCN, DPY19L4, ARL4A, GLUL, MTRNR2L3, ITGAX,
ZNF22-AS1, FLI1, UEVLD, TUBB1, ARMCX1, ARMH4, ASAH1, ADAM18, RBMY1F, DENND4B, NECAB2, PROP1, TRIM14, NUAK2, SYS1, ABCB10, ALDH1B1, JAZF1, TEX19, PFN2, RBMY1J, PEX5, CFLAR, SNCA, SDE2,
RBMY1B, RBMY1E, FUT6, CHD6, CALHM4, CCDC60, RBMY1A1, SDR42E1, SNX30, BBS4, UGT2B28, MTMR7, PDAP1, CDK1, SRSF11, CYP4F3, ASB6, RMI2, NAPEPLD, PHIP, LHCGR, NEK1, DYDC2, TAF4, RBMY1D,
TRIM6, SLC16A10, INMT, GRIA4, MYD88, HAUS2, DEFB118, ADAMTS5, BCAN, HMGCLL1, MEGF10, AK7, SREK1IP1, TMTC3, HSD3B7, DISC1, LDOC1, OSBPL1A, ERMN, SAXO6, CWF19L2, TMEM38B, PTH, XRN1, RNF24,
PRSS12, RTCA, CHCT1, HAUS5, NPL, SUCO, ABCB5, CHCHD4, GNB3, SVIL, TRPM3, CYP20A1, GGPS1, EDNRA, NHLRC2, MLH3, RMDN3, ZBP1, DYTN, EDA2R, MAB21L1, TMEM25, MAT2A, NEDD1, SPRYD7,
SEC24D, LEKR1, SLC39A8, CYP4F2, MAP3K2, AGBL1, GPX3, MED31, XPO7, EXOG, KLHL8, AFG2A, DIP2A, SPRYD4, PPP1R15B, UGT2B10, IL40, NME9, PDE1C, JAGN1, CSNK1D, GARIN6, LRRC10, SRSF8, LTBP1,
MESD, MVK, GMCL1, CD6, NBN, ITGA2, ADAM9, TRAK2, FOXK2, NKIRAS1, ARL5B, AKAP6, THAP12, STARD13, ATG4C, NLRP8, KRTAP4-12, MC2R, NRG4, ZNF208, RAB2A, SMURF2, SETD9, PACRGL, CFAP161,
STRIP2, SMARCA1, MED24, SEC14L1, TMEM72, SNX16, PRUNE2, IP6K3, DLX6, PRB3, RNF149, SLC60A2, PIK3C2G, SLU7, SLC25A40, SORCS1, NTRK2, CNRIP1, THRSP, SEPTIN14, L2HGDH, MCF2L, KCNRG, PDZRN3, RPS6KB1,
LINC02915, LCA5, MOG, CCDC68, GCSAML, SAYSD1, CD40LG, PRKAA2, CCER1, TRPA1, COX16, PCDH11Y, PCDH11X, PLPPR4, SYNJ2BP-COX16, KRTAP9-4, RARB, MMS22L, KIF1B, RBM4, TMEM209, PTDSS1, BBS10, MFAP1, EPM2A,
RASSF6, TMEM168, IL20, MMP8, ABHD14B, HFE, KRT33B, DCN, PWWP3B, NAP1L3, TSPAN6, CNGB3, SERAC1
